# cell tip growth

Organism: Arabidopsis thaliana
Source: Gene Ontology annotations
Aspect: biological process
Evidence codes: IMP mutant phenotype

Growth that occurs specifically at the tip of a cell.

Genes annotated directly (10):
- BST1 (DNAse I-like superfamily protein): acts upstream of or within, IMP PMID:11041890
- COW1 (Sec14p-like phosphatidylinositol transfer family protein): acts upstream of or within, IMP PMID:9390433
- FH8 (formin 8): acts upstream of or within, IMP PMID:15923338
- RHD3 (Root hair defective 3 GTP-binding protein (RHD3)): acts upstream of or within, IMP PMID:12354956
- SCN1 (Immunoglobulin E-set superfamily protein): acts upstream of or within, IMP PMID:11041890
- SHV2 (COBRA-like extracellular glycosyl-phosphatidyl inositol-anchored protein family): acts upstream of or within, IMP PMID:11041890
- SHV3 (PLC-like phosphodiesterase family protein): acts upstream of or within, IMP PMID:11041890
- SKU5 (Cupredoxin superfamily protein): acts upstream of or within, IMP PMID:12119380
- TIP1 (Ankyrin repeat family protein with DHHC zinc finger domain-containing protein): acts upstream of or within, IMP PMID:8022944
- TRH1 (Potassium transporter family protein): acts upstream of or within, IMP PMID:11158535

Further genes annotated to more specific terms (172):
ABCG28, ACAT2, ACT2, ACT8, ADF10, ADF5, AGC1.5, AGC1.7, AGD1, AGP11, AGP6, ALA3, ANN5, ARAC5, ARO1, AT1G03010, AT1G03050, AT1G04880, AT1G10770, AT1G11362, AT1G11593, AT1G31780, AT1G34350, AT1G48010, AT1G48550,
AT1G49490, AT1G50120, AT1G50325, AT1G50340, AT1G53690, AT1G54280, AT1G60420, AT1G61795, AT1G63530, AT1G65240, AT1G73430, AT1G76880, AT2G01060, AT2G07020, AT2G15880, AT2G34480, AT2G37540, AT2G41970, AT2G47050, AT3G13900, AT3G17230, AT3G19020, AT3G26870, AT3G27999, AT3G48820,
AT4G02650, AT4G03945, AT4G21323, AT4G21745, AT4G33970, AT4G34600, AT5G11980, AT5G26720, AT5G28470, AT5G36260, AT5G41950, AT5G46220, AT5G49680, ATBET12, ATERDJ3A, AtHB23, AtkdsA1, ATKDSA2, BGLU14, BIP3, BS14A, CALS5, CBL1, CBL9, CDC48,
CDI, CIPK13, CIPK18, CKS, CNGC18, CNGC7, CNGC8, COBL10, COBL11, CSLA07, CXE18, FH3, FIM5, GAUT13, GAUT14, GCP2, GR1, HAM1, HAM2, HAM3, HB16, IPK2a, IPT7, KLCR2, MAP18,
MAT3, MGP2, MGP3, MIRO1, MRH2, MYB120, NAS1, NAS2, NAS3, NAS4, NMNAT, NTRA, NTT, OASA1, OASB, OASC, PATL1, PI-4KBETA1, PI-4KBETA2, PIP5K3, PIP5K4, PIP5K5, PLA2-BETA, PLA2-DELTA, PLA2-GAMMA,
PMEI1, PMEI2, POK, POP2, PPME1, PRK2A, PTR5, RAB1A, RAB1C, RABA4D, REN1, REP, RHD4, RHD6, RIC1, RIC10, RIC2, RIC3, RIC4, RIC5, RIC6, RIC7, ROP1, ROP2, ROPGEF1,
ROPGEF12, SEC15A, SEC15B, SETH1, SETH2, SIP2;1, sks12, SPIK, SYP124, TAFII59, TCTP, TOPP8, TOPP9, TUBG1, VCL1, VGD1, XIC, XIE, XIK, XPL1, XPO1A, XPO1B

Identifier: GO:0009932
Parent terms: is a unidimensional cell growth
Child terms with annotated genes: pollen tube growth (150); root hair cell tip growth (31)
